Organism: Homo sapiens
Source: Enrichr library BioPlex 2017
Set type: proteins that physically interact with the named protein or belong to its complex
Resource: http://bioplex.hms.harvard.edu/

Genes (96):
ALG13, ALMS1, ALOX5, ANAPC1, ANAPC13, ANAPC16, ANAPC2, ANAPC4, ANAPC5, ANAPC7, ANKHD1-EIF4EBP3, ANO6, ASPM, BCOR, BUB1, CCP110, CDC23, CDC26, CDC27, CEP164, CEP295, CEP350, CEP97, DDX11L8, DHX35,
DISC1, DUS3L, EIF4E2, EIF4ENIF1, ERF, ESPL1, FZR1, GATAD2B, GPR156, GTSE1, HAUS3, HAUS5, HAUS6, HAUS7, HAUS8, HDIP1, HOOK1, HOOK3, IQCB1, IQGAP3, IZUMO1, JMJD4, KAT14, KIAA0586, KIF2B,
KRABD3, LONP2, MAGIX, MAP7D3, MED12, MGA, MKS1, MLF1, MYO5C, MYO9A, NCOR1, PHLDB3, PIK3C2A, PLCH1, PRMT2IP, RAVER1, RECQL4, RICTOR, RSBN1, SACK1H, SALL2, SAMD1, SMG7, SMG8, SNX18,
STIL, TASOR, TEDC1, TRIM24, TRIM33, TRIM37, TROAP, TRPS1, TTC8, TTLL1, TUBB8, USP54, YDJC, YY1AP1, ZBTB5, ZNF281, ZNF318, ZNF408, ZNF644, ZNF687, ZNHIT6

Gene list: CDC16
